Gene set: ndfip1
Organism: Homo sapiens
Source: Harmonizome dataset GeneRIF Biological Term Annotations
Set type: biological term
Association: gene-biological term associations from literature-supported statements describing functions of genes
Measurement: association by literature curation
Nedd4 family interacting protein 1. The protein encoded by this gene belongs to a small group of evolutionarily conserved proteins with three transmembrane domains. It is a potential target for ubiquitination by the Nedd4 family of proteins. This protein is thought to be part of a family of integral Golgi membrane proteins. [provided by RefSeq, Jul 2008] (NCBI Entrez Gene Database, 80762)

Genes (10):
- NDFIP2 (Nedd4 family interacting protein 2)
- PTEN (phosphatase and tensin homolog)
- NDFIP1 (Nedd4 family interacting protein 1)
- MAVS (mitochondrial antiviral signaling protein)
- SMURF1 (SMAD specific E3 ubiquitin protein ligase 1)
- ITCH (itchy E3 ubiquitin protein ligase)
- NEDD4L (NEDD4 like E3 ubiquitin protein ligase)
- SLC11A2 (solute carrier family 11 member 2)
- CHMP2B (charged multivesicular body protein 2B)
- AKT1 (AKT serine/threonine kinase 1)
